NEUROD2 (neuronal differentiation 2)
Homo sapiens, TFLink, small- and large-scale evidence

Targets (6):
NSD1, AGPAT3, PCGF3, PPFIA1, STAT6, CDKN2A
